Organism: Homo sapiens
Source: Enrichr library DisGeNET
Set type: genes associated with a disease
Resource: https://www.disgenet.org

Genes (12):
- APRT (adenine phosphoribosyltransferase)
- ASAH1 (N-acylsphingosine amidohydrolase 1)
- CALCA (calcitonin related polypeptide alpha)
- COASY (Coenzyme A synthase)
- GH1 (growth hormone 1)
- GHRH (growth hormone releasing hormone)
- GNAS (GNAS complex locus)
- GTPBP4 (GTP binding protein 4)
- HCAR3 (hydroxycarboxylic acid receptor 3)
- PHPT1 (phosphohistidine phosphatase 1)
- PTH (parathyroid hormone)
- SOX3 (SRY-box transcription factor 3)

Set: Pseudopseudohypoparathyroidism
